# Abnormal Hair Growth MP:0002073

Organism: Mus musculus
Source: Enrichr library MGI Mammalian Phenotype Level 4 2024
Set type: genes associated with a phenotype
Resource: http://www.informatics.jax.org/

Genes (56):
Sdc3, Dsg4, Slc5a7, Fras1, Prss8, Porcn, Cd109, Hoxc13, Egfr, Arhgap1, Krt27, Cbs, Twist2, Scg5, Dsg3, Foxn1, Fgf5, Hr, Zdhhc13, Tmem79, Efemp1, Foxq1, Stat5b, Edaradd, Nfkbiz,
Cldn1, Rasal2, Tmem178b, Eda, Lpin1, Tusc2, Sox18, Srcap, Rhbdf2, Ctsl, Tal1, Ctnnb1, Zdhhc21, C8ORF44-SGK3, Gsdma, Edar, Mocs2, Il18rap, Duoxa2, Lbr, Soat1, Trpv3, Pcdh1, Itpr3, Acer1,
Brca1, Col17a1, Otc, Rtbdn, Scd1, Ngf
